abnormal cerebellum vermis lobule IV morphology
Mus musculus, Mouse Genome Informatics, Mammalian Phenotype annotations of single-gene genotypes

any structural anomaly of the lobule found just caudal to lobule III

Identifier: MP:0009991
Synonyms: abnormal culmen lobule morphology anterior part
Parent terms: is a abnormal cerebellum anterior vermis morphology; is a abnormal cerebellum vermis lobule morphology

Genes whose perturbation gives this phenotype (1):
- Gabrb3 (GABRB3, gamma-aminobutyric acid type A receptor subunit beta 3): Gabrb3<tm1Geh>/Gabrb3<tm1Geh> PMID:17983671
